Phenotype: Myofibromatosis
Organism: Homo sapiens
Source: Human Phenotype Ontology gene annotations
A mesenchymal neoplasm characterized by solitary or multiple nodules involving the skin, striated muscles, bones and, sometimes, viscera. It usually appears as a subcutaneous nodule, but can also appear as an ulcer, pedunculated lesion, or similar to a hemangioma. Histology shows well-circumscribed tapered cell lobes, resembling smooth muscle cells. At its center, perivascular round cells (hemangiopericitoides) are usually observed, giving a biphasic appearance.
Identifier: HP:0020135
Parent terms: is a Soft tissue neoplasm

Genes with this phenotype in their diseases (2):
- NOTCH3 (notch receptor 3): myofibromatosis, infantile, 2 (OMIM:615293)
- PDGFRB (platelet derived growth factor receptor beta): myofibromatosis, infantile, 1 (OMIM:228550); skeletal overgrowth-craniofacial dysmorphism-hyperelastic skin-white matter lesions syndrome (OMIM:616592, 1/2)
